Compound: neostigmine bromide
Species: Homo sapiens
Database: DSigDB
Evidence: ChEMBL activity

Targets (5):
- CYP1A2 (cytochrome P450 family 1 subfamily A member 2)
- CYP2C9 (cytochrome P450 family 2 subfamily C member 9)
- CYP2C19 (cytochrome P450 family 2 subfamily C member 19)
- CYP3A4 (cytochrome P450 family 3 subfamily A member 4)
- CYP2D6 (cytochrome P450 family 2 subfamily D member 6 (gene/pseudogene))
